Disease: lower respiratory tract disease
Species: Homo sapiens
Database: Rat Genome Database disease ontology annotations
Description: A respiratory system disease which involves the lower respiratory tract.
Identifier: DOID:0050161
Parent terms: is a respiratory system disease
Child terms with annotated genes: bronchial disease (2911); pleural disease (123); lung disease (7860); XEROSIS AND GROWTH FAILURE WITH IMMUNE AND PULMONARY DYSFUNCTION SYNDROME (1)
Further genes annotated only to more specific terms: 7888
Evidence codes: IAGP association of genotype and phenotype

Genes annotated directly (1):
- FUT2 (fucosyltransferase 2 (H blood group)): onset, IAGP PMID:30376117
